Organism: Homo sapiens
Source: miEAA, GO Annotations indirect mature

microRNAs (153):
hsa-miR-106a-5p, hsa-miR-106b-5p, hsa-miR-10a-5p, hsa-miR-1183, hsa-miR-1208, hsa-miR-1226-3p, hsa-miR-1228-3p, hsa-miR-1234-3p, hsa-miR-1247-3p, hsa-miR-1260b, hsa-miR-1271-3p, hsa-miR-1291, hsa-miR-1293, hsa-miR-150-5p, hsa-miR-153-5p, hsa-miR-155-5p, hsa-miR-15a-5p, hsa-miR-15b-5p, hsa-miR-16-5p, hsa-miR-17-5p, hsa-miR-1827, hsa-miR-186-3p, hsa-miR-1910-3p, hsa-miR-192-3p, hsa-miR-193b-3p,
hsa-miR-195-5p, hsa-miR-20a-5p, hsa-miR-20b-5p, hsa-miR-216a-5p, hsa-miR-216b-5p, hsa-miR-219b-3p, hsa-miR-221-3p, hsa-miR-24-3p, hsa-miR-2467-3p, hsa-miR-26a-5p, hsa-miR-26b-5p, hsa-miR-302a-3p, hsa-miR-302b-3p, hsa-miR-302c-3p, hsa-miR-302d-3p, hsa-miR-302e, hsa-miR-302f, hsa-miR-3065-3p, hsa-miR-30a-3p, hsa-miR-30d-3p, hsa-miR-30e-3p, hsa-miR-3116, hsa-miR-3122, hsa-miR-3123, hsa-miR-3151-5p,
hsa-miR-3165, hsa-miR-3190-5p, hsa-miR-32-5p, hsa-miR-328-3p, hsa-miR-328-5p, hsa-miR-335-5p, hsa-miR-339-5p, hsa-miR-33a-5p, hsa-miR-342-3p, hsa-miR-3612, hsa-miR-363-5p, hsa-miR-365a-3p, hsa-miR-365b-3p, hsa-miR-372-3p, hsa-miR-373-3p, hsa-miR-383-3p, hsa-miR-3913-5p, hsa-miR-3919, hsa-miR-3926, hsa-miR-4252, hsa-miR-4284, hsa-miR-4421, hsa-miR-4433a-3p, hsa-miR-4447, hsa-miR-4472,
hsa-miR-4474-3p, hsa-miR-4483, hsa-miR-450a-1-3p, hsa-miR-455-3p, hsa-miR-4649-3p, hsa-miR-4665-3p, hsa-miR-4703-3p, hsa-miR-4705, hsa-miR-4733-5p, hsa-miR-4747-5p, hsa-miR-4762-5p, hsa-miR-4768-3p, hsa-miR-4776-3p, hsa-miR-491-5p, hsa-miR-5004-3p, hsa-miR-511-3p, hsa-miR-5196-5p, hsa-miR-519d-3p, hsa-miR-520a-3p, hsa-miR-520b-3p, hsa-miR-520c-3p, hsa-miR-520d-3p, hsa-miR-520e-3p, hsa-miR-520f-3p, hsa-miR-520g-3p,
hsa-miR-520h, hsa-miR-526b-3p, hsa-miR-548s, hsa-miR-550a-3-5p, hsa-miR-550a-5p, hsa-miR-550b-2-5p, hsa-miR-5699-3p, hsa-miR-595, hsa-miR-6134, hsa-miR-615-3p, hsa-miR-619-5p, hsa-miR-622, hsa-miR-636, hsa-miR-6499-3p, hsa-miR-650, hsa-miR-6511a-5p, hsa-miR-6513-5p, hsa-miR-6516-5p, hsa-miR-661, hsa-miR-662, hsa-miR-6742-5p, hsa-miR-6745, hsa-miR-6748-5p, hsa-miR-6756-5p, hsa-miR-6760-3p,
hsa-miR-6766-5p, hsa-miR-6769a-5p, hsa-miR-6769b-5p, hsa-miR-6771-3p, hsa-miR-6775-3p, hsa-miR-6778-3p, hsa-miR-6787-3p, hsa-miR-6788-3p, hsa-miR-6795-5p, hsa-miR-6796-5p, hsa-miR-6807-5p, hsa-miR-6849-3p, hsa-miR-6851-3p, hsa-miR-6885-5p, hsa-miR-6887-5p, hsa-miR-6889-3p, hsa-miR-7107-5p, hsa-miR-7109-5p, hsa-miR-759, hsa-miR-769-5p, hsa-miR-7855-5p, hsa-miR-7977, hsa-miR-877-3p, hsa-miR-887-5p, hsa-miR-92a-3p,
hsa-miR-92b-3p, hsa-miR-92b-5p, hsa-miR-93-5p

microRNA set: fatty acid beta-oxidation using acyl-CoA oxidase (GO:0033540)
